Organism: Homo sapiens
Source: miEAA, NPInter precursor

microRNAs (3):
- hsa-mir-222
- hsa-mir-107
- hsa-mir-32

microRNA set: HNRNPD
